Organism: Drosophila melanogaster
Source: Gene Ontology annotations
Aspect: biological process
Evidence codes: IDA direct assay

Genes annotated directly (1):
- Pi3K92E (Phosphatidylinositol 3-kinase 92E): involved in, IDA PMID:17021175

Further genes annotated to more specific terms (1):
Fmr1

GO term: regulation of long-term neuronal synaptic plasticity
A process that modulates long-term neuronal synaptic plasticity, the ability of neuronal synapses to change long-term as circumstances require. Long-term neuronal synaptic plasticity generally involves increase or decrease in actual synapse numbers.
Identifier: GO:0048169
Parent terms: is a regulation of neuronal synaptic plasticity
Child terms with annotated genes: positive regulation of long-term neuronal synaptic plasticity (1)
